# brown fat cell differentiation

Organism: Homo sapiens
Source: Harmonizome dataset GO Biological Process Annotations
Set type: biological process
Association: gene-biological process associations from curated gene annotations
Measurement: association by literature curation

The process in which a relatively unspecialized cell acquires specialized features of a brown adipocyte, an animal connective tissue cell involved in adaptive thermogenesis. Brown adipocytes contain multiple small droplets of triglycerides and a high number of mitochondria. (Gene Ontology, GO_0050873)

Genes (32):
METRNL, ADRB3, ALDH6A1, PEX11A, BNIP3, ZNF516, PPARGC1A, MB, LRG1, PRDM16, ERO1A, ADRB2, PLAC8, RARRES2, ARL4A, MRAP, SH2B2, CEBPA, PPARG, NUDT7, UCP1, SLC2A4, EBF2, FABP4, LAMB3,
ADIG, PTGS2, RGS2, ADRB1, ADIPOQ, ITGA6, CEBPB

Link: http://amigo.geneontology.org/amigo/term/GO:0050873
